Organism: Mus musculus
Source: miEAA, GO Annotations indirect mature

microRNAs (1):
mmu-miR-324-3p

microRNA set: translation release factor complex (GO:0018444)
